C4BPA (Homo sapiens): relations recorded in MSigDB transcription factor motif sets

C4BPA has its expression controlled by FOXJ1; STAT1.